Organism: Homo sapiens
Source: Harmonizome dataset GTEx Tissue-Specific Aging Signatures
Set type: tissue sample
Association: gene-tissue sample associations by differential expression of gene across tissue samples
Measurement: gene expression by RNA-seq

Increased expression (250):
EYA4, TBX19, LRRC2, FGF14, TAS2R20, HBA2, HBB, OMG, PTCHD4, GDF15, LINC01239, LRRC70, ZNF678, CP, SLC25A37, S100A13, ZBTB48, P2RX2, CLEC2B, SPON2, BORCS8-MEF2B, ATP6V1B1, ZFYVE27, CA5B, KANTR,
SPRY1, TNFRSF14, KHDC4, AFAP1-AS1, DPP4, LVRN, PON3, TDRD10, MSANTD2, RORB, MFAP4, RNF152, MRC2, PAMR1, LSMEM1, CENATAC, ZNF721, KIF23-AS1, VWCE, LIPC, PKP4-AS1, ANKRD23, ZNF90, SFRP2, EGFR-AS1,
ZNF26, ITGBL1, LINC02696, ASXL3, ATP1A1-AS1, LINC01140, ANXA2R-AS1, TMEM44, KCNQ1OT1, C16orf89, PRPF3, ABCD4, TRIM58, FAM111A, RASSF1, DNM1, FOXD2-AS1, TTLL3, DPY19L3, TAFAZZIN, SLC5A4, CFD, TMEM243, OXER1, NLRP1,
ANXA2R, HOXD8, XRCC3, B3GAT2, LUC7L, SPDYA, GNRH1, CDRT4, HYMAI, EXOC3L4, KRABD5, PLXDC2, CHMP3-AS1, ADD3, ALMS1-IT1, TRPV1, LINC00662, C2orf92, LINC-PINT, N4BP2L2-IT2, LIX1L-AS1, TMEM81, MAFTRR, LINC00174, RGS1,
IL15RA, SMG9, PAG1, ODR4, THAP9-AS1, FOXP1-DT, NSUN6, LUM, HOXD3, FBXW4P1, RASD1, CMTM1, MANEA-DT, TSHZ2, LMX1A, USP3-AS1, TMEM123-DT, TMEM74B, HCG27, CLEC1A, GUSB, FBLN2, ARHGAP12, IDUA, FAM180A,
SNED1, CD69, MICA, NPIPB5, LEAP2, ZNF519, TMEM91, DLL4, CATSPER2, ZNF789, LRRC75B, APOBEC3D, TMEM116, KCTD13, PCED1B, ARHGEF7, ABCA10, PLXNA3, MELTF-AS1, KHDC1-AS1, GNPTG, PTPRG-AS1, NKTR, TLDC2, E2F5,
ANKS3, TBX1, WDFY3-AS2, EDA2R, STC1, ST3GAL6, OR7E12P, TFPI, RYR3-DT, SEMA6A-AS1, PRR3, ELOVL7, AGAP5, GXYLT1, GOT1-DT, IRF3, SEMA3F-AS1, TMEM234, LINC02593, CYGB, SOX13, CTSK, RFNG, FAM193B, CLEC2D,
PLA2G15, NUTM2B-AS1, PCNX2, IRX6, RPS3AP38, DISC1, STAT2, TVP23C, SRGAP2, XPNPEP3, MRNIP, LINC00449, NPFF, MEG3, SNORA33, LINC02981, SEC24B-AS1, LETMD1, SLITRK4, ZNF738, SAP25, DNAH17, LPAR1, JDP2, LRRC37A3,
KIAA1328, BTN3A2, PCDHB2, PDE7A, MDM4, ESR1, FGF17, SNORA8, LINC01091, CPLX1, MMP17, ADORA1, MAP3K7CL, ACSS3, CDK5RAP3, ATXN3, CEP95, PARAIL, PFN4, C6orf163, PCBP1-AS1, CCDC102B, PCED1A, CHKB, CLEC4F,
LTBP2, LTBP4, C12orf76, ADRA1A, CHROMR, PCSK5, BTN3A1, TFAP2E, TTC21A, ZNF785, SNHG28, TVP23A, MCOLN3, CEP83, HEY2, PRANCR, CHSY3, RABL2B, BHLHE22, OSBPL7, LENG8-AS1, TRIM52, OGT, EMID1, ZGLP1

Decreased expression (250):
CLP1, KTI12, TBCC, ZBTB39, PARP1, KBTBD4, CHAMP1, HPS6, PSMC1, UQCRFS1, SEPHS2, RIOX1, EID2, POLR2B, PRKAG1, RPUSD2, PCBP1, AIFM1, SMG8, ABCF1, CLTC, DDX1, DLD, PSMF1, HCCS,
RNF139, ZNF551, COPS4, IDH3A, BECN1, CSTF2T, RRAGA, NCOA4, VIRMA, PDHB, EIF2S1, ZNF229, MAD2L1BP, PIK3R4, USP9X, DYNC1I2, KIFBP, WDR82, MIR17HG, WBP11, ZNF304, GTF2I, PSMC2, FBXL18, MALSU1,
TRIP12, MCMBP, FASTKD5, HUWE1, TMEM183A, UTP3, PHAX, SMAD1, METAP2, MRPL35, ZNF134, DDX28, DCLRE1A, THUMPD3, CAP1, ACTRT3, CUL2, BIRC6, EIF5, NOMO2, PUF60, ACO2, CSTF1, CCT7, CDC23,
CCR2, MOCS3, SMU1, TSLIG3A, DDB1, TUBB6, UFSP1, TRMT10C, MED1, RIOK2, TRMT61B, C5orf22, SNRNP200, TMEM186, DOLK, RNF26, STRAP, PSMD7, CHD4, MRPL36, ZNF416, BRF2, RTCB, MIR22HG, GPKOW,
TSR1, PRPF6, MRPL9, USP38, GHITM, EIF4G2, PPP1R8, ZNF79, PPP1R11, FH, RBBP7, FAF1, CAPZB, POLR1F, DDX18, MFAP1, GLRX5, ETFA, LYRM2, SF3A3, HNRNPK, COPS5, RNF20, CUL1, VPS33A,
TYW2, SUPT16H, PSMD1, DHX9, G3BP2, ZNF281, SDAD1, GOLGA7, KAT5, PPP2R5C, MRPL46, API5, UQCRC2, GCC1, MTOR, MAPRE1, WDR44, NDUFS1, CISD1, TSPYL1, PCCA, STOML2, DAZAP2, AHCYL1, STEEP1,
AIMP2, PDHX, BLTP2, STAU1, KLHL11, BRD7, POLR2D, TOX4, ZNG1B, M6PR, TPR, ZCCHC3, SENP3, KPNA3, ZNF518B, GPR37, DDX20, RANBP2, TRMT5, ASB8, MED7, RNF123, DNAJC14, MMADHC, ZNF778,
XRN2, CHD8, FBXL5, DFFA, FRG1, LLPH, DDX19A, MED18, WASHC5, C6orf47, HADHA, EIF3A, SND1, SNW1, SMARCA5, CEBPZ, NUP133, USP34, PURB, PSMD6, CCR5, XRCC5, CDC5L, SNRPB2, SMC3,
FADD, ATP6V1H, LINC02615, TFIP11, ABRAXAS2, POLR3C, MRFAP1, EEF1A1, RUNDC1, FASTKD2, ZSWIM1, HNRNPUL2, THTPA, MAP10, HBS1L, DYNC1H1, FBXO9, CCT3, TNPO3, DHX29, ZNF574, EPRS1, NSMCE3, HEATR5A, TRAPPC2B,
IPO7, COPA, CAND1, IDE, GRSF1, SMARCC1, VPS29, MAPKAP1, RNASEH1, MSH6, DCAF7, ZC3H13, CKAP5, UBQLN2, HSDL2, ZNF613, SF3B4, ECHDC1, PPARA, RGP1, ATP5F1A, PRDX3, SMC1A, PAIP1, ZNF669

Gene set: GTEx Esophagus 20-29 vs 60-69
aging signature described by "GTEx [Tissue] [Background Age] vs [Sample Age]" (Genotype Tissue Expression)
